Organism: Homo sapiens
Source: miEAA, miRTarBase mature

microRNAs (39):
hsa-miR-122-5p hsa-miR-124-3p hsa-miR-1285-3p hsa-miR-140-3p hsa-miR-1910-5p hsa-miR-3187-5p hsa-miR-361-3p hsa-miR-3667-3p hsa-miR-3714 hsa-miR-375-3p hsa-miR-378g hsa-miR-383-3p hsa-miR-3910 hsa-miR-4264 hsa-miR-4287 hsa-miR-4314 hsa-miR-4486 hsa-miR-455-3p hsa-miR-4650-5p hsa-miR-4685-3p hsa-miR-4688 hsa-miR-4714-3p hsa-miR-5003-3p hsa-miR-506-3p hsa-miR-5088-3p
hsa-miR-5189-5p hsa-miR-593-5p hsa-miR-6085 hsa-miR-612 hsa-miR-627-3p hsa-miR-670-3p hsa-miR-6743-5p hsa-miR-6778-3p hsa-miR-6789-5p hsa-miR-6813-5p hsa-miR-6835-3p hsa-miR-6860 hsa-miR-6890-3p hsa-miR-9-5p

microRNA set: FSTL3
